GO term: nucleotide transmembrane transporter activity
Species: Arabidopsis thaliana
Database: Gene Ontology annotations
Description: Enables the transfer of a nucleotide, any compound consisting of a nucleoside that is esterified with (ortho)phosphate, from one side of a membrane to the other.
Identifier: GO:0015215
Parent terms: is a organophosphate ester transmembrane transporter activity; is a nucleobase-containing compound transmembrane transporter activity
Child terms with annotated genes: purine nucleotide transmembrane transporter activity (22); FAD transmembrane transporter activity (1)
Aspect: molecular function
Evidence codes: IEA electronic annotation

Genes annotated directly (1):
- NDT2 (NAD+ transporter 2): enables, IEA

Further genes annotated to more specific terms (22):
- AAC3 (ADP/ATP carrier 3)
- APC3 (Mitochondrial substrate carrier family protein)
- ATNTT2 (TLC ATP/ADP transporter)
- UTR5 (UDP-galactose transporter 5)
- APC1 (Mitochondrial substrate carrier family protein)
- TAAC (thylakoid ATP/ADP carrier)
- APC2
- AT5G59740 (UDP-N-acetylglucosamine (UAA) transporter family)
- ER-ANT1 (endoplasmic reticulum-adenine nucleotide transporter 1)
- PNC1 (peroxisomal adenine nucleotide carrier 1)
- PM-ANT (Mitochondrial substrate carrier family protein)
- UTR2 (UDP-galactose transporter 2)
- ADNT1 (adenine nucleotide transporter 1)
- AAC1 (ADP/ATP carrier 1)
- NDT1 (NAD+ transporter 1)
- AT1G12600 (UDP-N-acetylglucosamine (UAA) transporter family)
- PNC2 (peroxisomal adenine nucleotide carrier 2)
- AZG2 (Xanthine/uracil permease family protein)
- FOLT1 (folate transporter 1)
- NTT1 (nucleotide transporter 1)
- AAC2 (ADP/ATP carrier 2)
- AT5G05310 (TLC ATP/ADP transporter)
